Organism: Rattus norvegicus
Source: Gene Ontology annotations
Aspect: biological process
Evidence codes: ISO sequence orthology; ISS sequence or structural similarity

Genes annotated directly (1):
- Slc15a4 (solute carrier family 15 member 4): involved in, ISS; ISO

GO term: mast cell homeostasis
The process of regulating the proliferation and elimination of mast cells such that the total number of mast cells within a whole or part of an organism is stable over time in the absence of an outside stimulus.
Identifier: GO:0033023
Parent terms: is a leukocyte homeostasis; is a myeloid cell homeostasis
